# ceramide 1-phosphate transport

Organism: Homo sapiens
Source: Gene Ontology annotations
Aspect: biological process
Evidence codes: IDA direct assay; IEA electronic annotation

The directed movement of a ceramide 1-phosphate into, out of or within a cell, or between cells, by means of some agent such as a transporter or pore.

Genes annotated directly (1):
- CPTP (ceramide-1-phosphate transfer protein): involved in, IDA PMID:23863933

Genes annotated directly: involved in, IEA (6):
- CERT1 (ceramide transporter 1)
- MTTP (microsomal triglyceride transfer protein)
- GLTP (glycolipid transfer protein)
- PLEKHA8 (pleckstrin homology domain containing A8)
- GLTPD2 (glycolipid transfer protein domain containing 2)
- PLEKHA8P1 (pleckstrin homology domain containing A8 pseudogene 1)

Identifier: GO:1902389
Parent terms: is a phospholipid transport; is a ceramide transport
